Organism: Homo sapiens
Source: miEAA, GO Annotations indirect mature

microRNAs (170):
hsa-let-7b-5p, hsa-miR-1-5p, hsa-miR-101-3p, hsa-miR-1206, hsa-miR-1250-3p, hsa-miR-1273h-3p, hsa-miR-1277-5p, hsa-miR-128-3p, hsa-miR-1298-5p, hsa-miR-1305, hsa-miR-130a-3p, hsa-miR-130b-3p, hsa-miR-137-3p, hsa-miR-141-3p, hsa-miR-148b-3p, hsa-miR-149-3p, hsa-miR-153-5p, hsa-miR-154-3p, hsa-miR-15a-5p, hsa-miR-15b-5p, hsa-miR-16-2-3p, hsa-miR-16-5p, hsa-miR-182-5p, hsa-miR-190a-3p, hsa-miR-1915-5p,
hsa-miR-192-5p, hsa-miR-195-3p, hsa-miR-195-5p, hsa-miR-19a-3p, hsa-miR-19b-3p, hsa-miR-200a-3p, hsa-miR-204-5p, hsa-miR-211-5p, hsa-miR-215-3p, hsa-miR-216a-3p, hsa-miR-2276-3p, hsa-miR-2467-3p, hsa-miR-2467-5p, hsa-miR-25-3p, hsa-miR-26a-5p, hsa-miR-26b-3p, hsa-miR-26b-5p, hsa-miR-27a-3p, hsa-miR-297, hsa-miR-299-3p, hsa-miR-29b-3p, hsa-miR-301a-3p, hsa-miR-301b-3p, hsa-miR-302c-5p, hsa-miR-30a-5p,
hsa-miR-30e-5p, hsa-miR-3149, hsa-miR-3157-3p, hsa-miR-3166, hsa-miR-3186-3p, hsa-miR-3190-3p, hsa-miR-32-5p, hsa-miR-329-3p, hsa-miR-33a-5p, hsa-miR-34a-5p, hsa-miR-34c-5p, hsa-miR-3606-3p, hsa-miR-3613-5p, hsa-miR-362-3p, hsa-miR-363-3p, hsa-miR-3658, hsa-miR-3666, hsa-miR-3667-3p, hsa-miR-367-3p, hsa-miR-3677-5p, hsa-miR-3678-3p, hsa-miR-3681-3p, hsa-miR-3690, hsa-miR-377-3p, hsa-miR-382-3p,
hsa-miR-3924, hsa-miR-3926, hsa-miR-3941, hsa-miR-410-3p, hsa-miR-424-5p, hsa-miR-425-5p, hsa-miR-4295, hsa-miR-4312, hsa-miR-4446-5p, hsa-miR-4491, hsa-miR-451b, hsa-miR-4527, hsa-miR-454-3p, hsa-miR-4635, hsa-miR-4638-3p, hsa-miR-4657, hsa-miR-4698, hsa-miR-4719, hsa-miR-4720-3p, hsa-miR-4728-5p, hsa-miR-4729, hsa-miR-4755-5p, hsa-miR-4761-5p, hsa-miR-4771, hsa-miR-4772-3p,
hsa-miR-4781-3p, hsa-miR-4789-3p, hsa-miR-4789-5p, hsa-miR-4793-5p, hsa-miR-4796-3p, hsa-miR-4804-3p, hsa-miR-487a-3p, hsa-miR-494-3p, hsa-miR-495-5p, hsa-miR-497-5p, hsa-miR-5006-3p, hsa-miR-500a-5p, hsa-miR-5011-5p, hsa-miR-510-3p, hsa-miR-513a-3p, hsa-miR-513c-3p, hsa-miR-518a-5p, hsa-miR-519a-3p, hsa-miR-519b-3p, hsa-miR-519c-3p, hsa-miR-520d-5p, hsa-miR-520g-3p, hsa-miR-520h, hsa-miR-524-5p, hsa-miR-526b-5p,
hsa-miR-527, hsa-miR-548c-3p, hsa-miR-548e-5p, hsa-miR-548q, hsa-miR-548s, hsa-miR-5580-3p, hsa-miR-5589-3p, hsa-miR-561-3p, hsa-miR-567, hsa-miR-5696, hsa-miR-578, hsa-miR-579-3p, hsa-miR-582-5p, hsa-miR-603, hsa-miR-607, hsa-miR-615-3p, hsa-miR-623, hsa-miR-6503-5p, hsa-miR-652-3p, hsa-miR-664b-3p, hsa-miR-6734-3p, hsa-miR-6741-5p, hsa-miR-675-3p, hsa-miR-6773-3p, hsa-miR-6781-5p,
hsa-miR-6785-5p, hsa-miR-6832-3p, hsa-miR-6833-5p, hsa-miR-6838-5p, hsa-miR-6853-3p, hsa-miR-6883-5p, hsa-miR-6886-3p, hsa-miR-7112-5p, hsa-miR-7154-5p, hsa-miR-760, hsa-miR-7844-5p, hsa-miR-8060, hsa-miR-8063, hsa-miR-8485, hsa-miR-874-3p, hsa-miR-9-5p, hsa-miR-92a-3p, hsa-miR-92b-3p, hsa-miR-938, hsa-miR-98-5p

microRNA set: negative regulation of tubulin deacetylation (GO:1904428)
